Set: Bronchiolitis obliterans organizing pneumonia
Species: Homo sapiens
Database: Enrichr library Rare Diseases AutoRIF ARCHS4 Predictions
Set type: genes associated with a disease
Resource: https://amp.pharm.mssm.edu/geneshot/

Genes (200):
IRF5, TNF, NPL, HCK, FTL, RHOG, NUCB1, CCR5, PTPN1, IL10RA, GBP2, EHD1, PIK3R5, CD163, NCF2, TNFAIP2, SIRPA, TYMP, GAK, CD4, GRAMD1A, C1QC, MGAT1, DHX58, WDR1,
FOLR2, RAB20, TNFRSF14, FLVCR2, CTSH, SLAMF7, NFKB2, PLEKHO1, HLA-A, LILRB2, ARHGEF2, TLR2, RAB7B, LGALS9, NFKB1, MSC, IFI30, AP5B1, ANXA11, PIM3, PRKCD, CH507-9B2.1, TAP1, MYO1G, CTSD,
SH3BP1, IL1RN, GPR132, MYO9B, LILRB3, RAPGEF1, VSIG4, N4BP1, C3AR1, ITGAX, TRAF1, BCL3, EHBP1L1, ADPRH, PLEKHO2, CMKLR1, CYTH1, ICAM1, ACP5, CREG1, CD14, AMPD3, STAT6, PLAUR, PARP12,
SOCS1, ACSL1, GRN, TRIM25, TBC1D2B, GAA, TMEM127, MAP2K3, STK40, CTSB, GRINA, ELF4, SBNO2, SOD2, STXBP2, VASP, HELZ2, ZC3H12A, PLEKHM2, TNIP1, OGFR, CHMP4B, STX11, ARHGEF11, SLC2A6,
TRIP10, TMBIM1, PPP1R18, ISY1-RAB43, RIPK1, CCL3L3, IER3, RNF19B, SIGLEC1, EMILIN2, LAP3, LILRB1, UNC93B1, OASL, CD40, MMP19, SRC, LILRB5, CCRL2, THEMIS2, C1QA, FURIN, IL15RA, MVP, ELL,
CAPG, TLN1, NINJ1, PSAP, ARAP1, SDF4, CXCL3, MAPKAPK2, GNAI2, TYROBP, PFKFB3, METRNL, DRAM1, OSCAR, SIGLEC9, TGFB1, SQOR, TOM1, IL4R, TICAM1, NIPAL4, GM2A, ADORA2A, GPR84, IFNGR2,
SPHK1, MAN2B1, SOCS3, LACTB, CD68, C5AR1, CEBPB, CTSS, NFKBIE, RAB35, FOSL2, TNFRSF1B, LITAF, USP12, RAB5C, IRAK2, ARHGAP31, CXCL16, CCR1, PILRA, CYBA, IL1B, LILRB4, CAPZB, TCIRG1,
MMP9, LAPTM5, ABCD1, SLC15A3, STAB1, SPSB1, NOD2, EFHD2, MOB3C, CD274, CTSL, LAMP1, CTSZ, FCGRT, FCER1G, SPI1, IL27, CSF1R, RELB, LGMN, PARP10, LRP10, LYN, SLC43A2, PIK3AP1
